Organism: Canis lupus familiaris
Source: Gene Ontology annotations
Aspect: biological process
Evidence codes: IBA biological aspect of ancestor; IEA electronic annotation

Genes annotated directly (3):
- SLC35B1 (solute carrier family 35 member B1): involved in, IEA
- SLC35D3 (solute carrier family 35 member D3): involved in, IEA
- SLC35H1 (solute carrier family 35 member H1): involved in, IBA

GO term: UDP-glucose transmembrane transport
The process in which UDP-glucose is transported across a membrane.
Identifier: GO:0015786
Parent terms: is a pyrimidine nucleotide-sugar transmembrane transport
